Organism: Homo sapiens
Source: miEAA, miRTarBase mature

microRNAs (8):
hsa-miR-98-5p hsa-miR-6771-3p hsa-miR-6873-3p hsa-miR-6817-3p hsa-miR-7110-3p hsa-miR-4684-5p hsa-miR-155-5p hsa-miR-1283

microRNA set: SLC35F2
